Organism: Drosophila melanogaster
Source: Alliance of Genome Resources curated wild-type expression

Genes expressed here (13):
- D (Dichaete): (embryonic stage, immunohistochemistry) PMID:26975248; (larval stage, immunohistochemistry) PMID:26975248
- Dbx (Dbx): (embryonic stage, immunohistochemistry) PMID:26975248; (larval stage, immunohistochemistry) PMID:26975248
- en (engrailed): (embryonic stage 10, protein expression) PMID:1295739; (embryonic stage 11, protein expression) PMID:1295739; 4 more
- gsb-n (gooseberry-neuro): (embryonic stage 11, immunohistochemistry) PMID:18493305
- ind (intermediate neuroblasts defective): (embryonic stage 11, northern) PMID:9832510; (embryonic stage 9, northern) PMID:9832510; 1 more
- klu (klumpfuss): (embryonic stage 11, immunohistochemistry) PMID:9192868
- mid (midline): (embryonic stage 11, immunohistochemistry) PMID:19088087
- NetA (Netrin-A): (embryonic stage 11, RNA in situ) PMID:20223758
- NetB (Netrin-B): (embryonic stage 11, RNA in situ) PMID:20223758
- svp (seven up): (embryonic stage 10, in situ reporter) PMID:1295739; (embryonic stage 11, in situ reporter) PMID:1295739
- unc-4 (unc-4): (larval stage, immunohistochemistry) PMID:26975248; (embryonic stage, immunohistochemistry) PMID:26975248
- unpg (unplugged): (embryonic stage 11, in situ reporter) PMID:1295739
- vnd (ventral nervous system defective): (embryonic stage 11, RNA in situ) PMID:9832512

Structure: neuroblast NB6-2
Neuroblast that delaminates in S2 in the intermediate column and, in thoracic and abdominal hemisegments, generates 8-16 primary interneurons that project in two bundles across the posterior commissure (Schmid et al., 1999). In the embryo, one of these cells can be found in each hemisegment from S1-A8 (Birkholz et al., 2013; Urbach et al., 2016), and it migrates dorsally during embryonic development (Lacin and Truman, 2016). In the larva, it resumes proliferation in segments S3 to A2 (Lacin and Truman, 2016). The neurons that develop from this neuroblast after larval hatching form postembryonic lineage 19 (Lacin and Truman, 2016).
Identifier: FBbt:00001391
Synonyms: lineage 19 neuroblast; lineage NB6-2 neuroblast; NB 19; neuroblast 19; neuroblast g; neuroblast NB6-2
Parent terms: is a stage 2 neuroblast; is a segmentally-repeated neuroblast
